Organism: Schizosaccharomyces pombe
Source: Gene Ontology annotations
Aspect: biological process
Evidence codes: IBA biological aspect of ancestor

Genes annotated directly (1):
- ura5 (orotate phosphoribosyltransferase Ura5): involved in, IBA

Further genes annotated to more specific terms (1):
- cdd1 (cytidine deaminase Ccd1)

GO term: pyrimidine ribonucleoside biosynthetic process
The chemical reactions and pathways resulting in the formation of any ribonucleoside, a nucleoside in which a pyrimidine base is linked to a ribose (beta-D-ribofuranose) molecule.
Identifier: GO:0046132
Synonyms: pyrimidine ribonucleoside anabolism; pyrimidine ribonucleoside biosynthesis; pyrimidine ribonucleoside formation; pyrimidine ribonucleoside synthesis
Parent terms: is a ribonucleoside biosynthetic process; is a pyrimidine ribonucleoside metabolic process; is a pyrimidine nucleoside biosynthetic process
Child terms with annotated genes: uridine biosynthetic process (1)
